PRKG2 (protein kinase cGMP-dependent 2)
Homo sapiens, KEA3, GTEx.coexp library

Content: genes co-expressed with the kinase across GTEx samples

Co-expressed genes (300):
ACE, ACE2, ACKR4, ACSL5, ADAMTSL1, ADGRA2, ADGRG7, ADH5, AFAP1, AGR3, ALPI, AMN, ANKRD40CL, ANKS4B, ANPEP, ANTXR2, ANXA13, AOC1, APOA4, APOBEC1, ARMC9, ARSB, ARSJ, ATOH1, B3GALT5,
BAIAP2L2, BCHE, BCL2L15, BCL2L2-PABPN1, BMP3, BRINP3, BTC, BTNL3, BTNL8, C11orf86, C3orf85, CACNB2, CALML4, CALU, CCDC80, CD109, CDC42BPB, CDH17, CDHR2, CDHR5, CDKN2B-AS1, CEACAM18, CES2, CHMP3, CHRM3,
CHST5, CLCA1, CLMP, CLRN3, COL4A5, COL4A6, COL5A2, COL6A1, COL6A3, CORO1C, CPO, CTSK, CYSLTR1, DCBLD2, DEFA6, DGKG, DIRC1, DNAJC13, DOCK7, DPEP1, DPP4, DPYSL3, DQX1, DSEL, DYRK2,
EHD2, EIF2AK4, EML1, ENPEP, ENTPD8, EPCAM, EPHA7, EPS8L3, ERICH4, EXT2, F2RL2, FABP2, FAM151A, FAP, FAT1, FAT4, FBN1, FBXO30, FENDRR, FGL2, FKBP9, FOXD1, FOXF2, FSTL1, GAS6-DT,
GCNT3, GDF5, GLYR1, GNA11, GNB4, GNG12, GNG12-AS1, GOLIM4, GOPC, GPA33, GPR153, GPX8, GREM1, GUCA2A, GUCA2B, GUCY2C, HDAC9, HEPACAM2, HEPH, HHLA2, HKDC1, HLF, HMGA2, HNF4G, HOXA4,
HPSE2, HTR4, HTR7P1, IGF2BP2, INSYN2B, ISX, ITGB1, KCNJ13, KIAA0753, KITLG, KRT20, LAMA4, LAMC1, LGALS3, LINC00517, LINC00519, LINC00601, LINC00857, LINC00923, LINC00974, LINC01111, LINC01117, LINC01133, LINC01204, LINC01443,
LINC01648, LINC01695, LINC02000, LINC02268, LINC02313, LINC02454, LOXL2, LRRC19, LRRC75A, LSM11, LUZP1, MALRD1, MAOA, MARVELD3, MEP1A, MEP1B, MIR199A2, MISP, MME, MMP14, MOGAT3, MS4A10, MS4A8, MTTP, MUC13,
MUC17, MUC2, MUC3A, MYLK, MYO1A, MYO7B, MYOF, MYRFL, NAALADL1, NBL1, NBPF7P, NHERF4, NID2, NKX6-1, NRP2, NTN1, OAT, OCRL, OLFML3, OR1Q1, OR7E12P, P2RY4, PALLD, PAPPA, PAQR3,
PARVA, PCDH18, PCDHAC1, PCDHGA11, PCDHGA12, PCDHGA7, PCDHGB4, PDE9A, PEPD, PGM5, PHGR1, PHLPP2, PLCB3, PLOD3, PLS1, POFUT1, PPP1R12A, PPP1R14D, PRDM8, PRELID2, PRR15, PTGFRN, PTGS1, PTPRH, PYGB,
RBP2, RECK, REG4, REV3L, RGMB, RIC8A, RIMOC1, RNF26, ROR2, S1PR3, SBF2, SEC23A, SEMA3A, SEMA3C, SEMA3E, SGMS2, SI, SLC10A2, SLC13A1, SLC13A2, SLC15A1, SLC17A8, SLC1A1, SLC23A1, SLC25A24,
SLC28A2, SLC35G1, SLC39A4, SLC51B, SLC52A1, SLC5A1, SLC5A9, SLC6A19, SLC6A20, SLC7A9, SLITRK3, SMC2-DT, SMIM24, SMIM31, SMURF2, SNAI2, SPINK4, SYDE2, SYNM, TBX10, TCF12, TDP2, TLR3, TM4SF20, TM6SF2,
TMC5, TMEM253, TMIGD1, TOX, TPBG, TPSG1, TRAM2, TREH, TUBAL3, TUBB6, TWIST2, UGT1A10, UGT2A3, USH1C, VDR, VGLL3, VIL1, WASHC5, WLS, WNK2, WNT5B, XPNPEP2, XYLT1, ZNF518B, ZZEF1
